Gene set: ZNF677
Species: Homo sapiens
Database: Harmonizome dataset JASPAR Predicted Human Transcription Factor Targets 2025
Description: zinc finger protein 677.  (NCBI Entrez Gene Database, 342926)
Link: https://ncbi.nlm.nih.gov/gene/342926
Set type: transcription factor
Association: target gene-transcription factor associations predicted using known transcription factor binding site motifs
Measurement: association by computational motif search

Genes (2500):
NME8, H3C7, H4C15, ALDOB, ENTPD8, SPATC1L, OGFRL1, H2BC4, HRH4, MAP1S, ZNF843, OPN1MW3, RPS5, ZDHHC11B, AFF3, COPS3, CRLF2, FAM221B, ARHGEF5, SEPTIN8, CDRT4, SLC39A13-AS1, CDC42, MPZ, PLPP6,
FBXL22, HNRNPCL4, SCGB2A1, PROX1, SPDYE8, KRTAP5-2, ECM2, ZBED1, SELENOP, TIGAR, TRIM49D2, SNX12, CEACAM21, SPANXA2, ZFHX3, FAM9B, CHST12, MYCT1, SMOX, CHORDC1, SCG2, IDS, CT45A8, TAB1, SLFN13,
SAMD7, RAB33B, ALKBH8, OR13A1, TSPO2, BUB1B-PAK6, TIMM17A, LY75-CD302, PLRG1, ACSM4, AMPD2, MAGEB18, ADPGK, C4BPB, CEACAM19, SGPP2, TRIM26, ASIC2, OR9G9, PROC, C1QTNF3, A2ML1, NANOS2, PPARG, INSL4,
PALLD, PNPLA7, OR4S2, RFX3, HNRNPCL3, IL1A, TMPRSS11F, CAPZA3, MOCS2, PGA4, PGA5, SOCS4, AMPD1, RIMBP2, ITCH, ARHGEF7, TGIF2LX, SCN1A, TMSB10, MTMR9, CRIPTO3, ARL11, SLC25A15, SSX7, ARHGAP11B,
PM20D1, OR1S2, DHRSX, EFCAB6, ABHD16A, WARS2, OR5P2, DSG1, POPDC2, RAB26, OR5B17, TEX101, NUMB, MYCBP2, P2RX3, CD1E, CCDC83, SRR, SERPINB8, LCE1D, TYRO3, MAP2K6, LENG8, IL33, ABCA10,
ARGFX, KIF20B, DIS3L, CCN4, PAFAH1B1, PTMS, SPRR2E, WFDC11, OR5C1, KRTAP11-1, COG5, RAB40A, DDX55, FBXO38, NUGGC, CLVS2, SPANXN4, B3GNT7, TG, EBF1, LRRC37A3, WNT2B, ITPR3, MESP2, CT45A10,
PLCZ1, MARCHF2, PLEKHM2, TERB2, LYPD4, HNRNPCL1, GRIK5, WIF1, S100A9, DMRTC1B, CD36, H2AC4, BPNT1, EXD1, PDE1A, ARHGAP11A-SCG5, ZBTB35, DLC1, OR2G6, TP63, MAGED2, DAZAP2, ZNF260, TRIM59, SEMA6A,
BCL11B, SLC38A1, CROCC, CSNK2A2IP, SPRR2F, OCM2, ERLN, OR10P1, PNN, PMPCB, OR2AP1, PRSS16, PTP4A1, BMP4, GSTA3, VWDE, SMIM36, SH3RF2, MYADM, PNISR, POU4F1, GABRG1, WDR70, SULT1C4, TGIF2LY,
HIF1AN, STEAP2, CCKAR, CENPC, SCN2A, HLA-DRB1, LSM5, GPR83, AIFM2, TBP, CLEC1B, HRNR, SLPI, JPH4, UHMK1, TMEM168, PRKD2, IPCEF1, PRMT6, BNIP3L, RPS27A, SUMO4, CLNS1A, FGF14, TRMT9B,
TGM4, NOL6, KBTBD2, OR10A2, CCL8, ARL17B, FAM111B, CLDN8, PLAC8, CDC42EP1, CTAG1B, SLCO1A2, DAD1, VN1R4, SMR3A, JCAD, HPR, TMEM94, CYP3A43, RHAG, SLC2A9, ZNF705B, OR4E1, GPR15, SLC38A11,
PARP8, CRISP1, NME7, BLZF1, IL17F, CENPF, OR7G3, DEFB125, YY2, MTMR2, NXF2, ABCB9, ZFP14, ANAPC11, OR7G1, IL27, KRTAP25-1, IFNK, HEATR5B, GPATCH11, TMED6, CCNI, U2AF1L4, PSENEN, FLG2,
SSX2B, FCRLB, WDR75, SPANXB1, GIMAP5, PHTF2, RUNX1T1, CCNB3, ATP1B3, LRRC74A, ANGEL1, GJD4, GNRHR, AK1, IL17B, WBP2, OR2AG2, MTRF1, TBC1D3G, DUT-AS1, OR6M1, AMBN, STXBP1, NIBAN2, TRIM54,
GNPAT, FSAF1, CHAMP1, DENR, SLC35G6, MMP12, TAS2R42, IFRD1, APOBEC4, TRIM6-TRIM34, DMRTC2, FAM3C, CNOT12, KRT23, OR10G6, OR52R1, PFN2, NME4, GFY, MUSK, BCO2, GRIA2, C1QTNF7, NUBP2, XAGE1A,
YJU2B, OR12D1, OR12D3, ASCL4, OR2A14, ESD, OR51L1, ANKLE1, XPNPEP2, SLC1A3, NT5E, BDNF, TMEM245, TAB2, LRRN4CL, LIF, BRIP1, AMY2B, PBXIP1, GLI3, CD4, AGPAT4, IL9R, PGM2L1, CCL3L3,
AZIN2, TEX53, NAA60, GKAP1, ADAMTS12, ANKRD35, HOOK2, TAS2R9, USP32, STING1, PCDHGB7, KRTAP20-1, PLA2G1B, KRTAP10-11, ATP6AP1, NDUFA2, C2CD4A, TMPRSS7, TCEAL9, GASK1B, SSX4, DPY19L1, SPANXN1, CENPW, MYO1A,
PPWD1, LDHD, ZSCAN23, PCDHA6, ZDHHC19, GALNT5, LIFR, OR10W1, TPSB2, ABRACL, AGAP9, ABI3BP, AGXT2, SCGB1D1, TBC1D3I, OR3A3, IL3RA, ZNF488, CHMP2B, SGCD, FRK, FAM47B, ZDHHC22, TJP3, CPA4,
NKG7, RGS18, C4BPA, OR10H5, GUCA1B, FZD9, SLC9B1, CT45A7, NPSR1, CGN, CCR5, FAM229B, TNKS2, NPY4R2, ANKRD22, FMO4, HSD17B3, NEFM, PAICS, SCARB2, PYDC2, ZNF518B, ADAMTS6, GNL3, TRAK2,
KRTAP22-1, AVL9, OR52L1, SENP8, KHDC1, CAMK4, IGSF1, ZNF98, ANTXR2, ZNF595, PDE10A, CD200R1, OR8B4, KDM5D, CTAGE8, IGSF6, NANOS3, TBC1D7, SMIM35, ZBED2, KRTAP20-2, GUCA1ANB-GUCA1A, CEACAM1, TCEAL2, COX5A,
CDH17, OR6C70, ZNF547, VIT, NAT8, UBE2D2, IRF1, FPGT-TNNI3K, PARP11, NAPEPLD, KCNJ2, FDX2, CTSV, EID1, PGA3, KRTAP19-7, EIF3F, TLR1, TLR6, SPDYE3, BIRC3, ATG13, RANBP17, RBM19, ENPP6,
MRPS35, DEFB4B, HERC3, ZSCAN25, CFAP77, CALB1, HOMER2, LDHC, SLC16A9, ADORA3, PTPN2, VAMP4, RAB10, MAST2, OR5F1, QPCT, ATIC, SDC2, CFH, OR2J2, IQCF5, SERPINF2, TMEM174, CHAF1A, DNAJC12,
NCOA1, TAB3, MYL10, METTL18, SPAG7, SMIM43, NYAP2, CANX, ZNF185, RAB32, RPF1, SLC10A6, MRNIP, KIR3DL3, LRGUK, MREG, UGT8, PHB2, CPA2, PAPPA, GNAI2, TNP1, SEMA6D, ELP6, YY1,
STK17B, OCEL1, FBN2, ALDH3A2, COL10A1, GALNTL6, NRDE2, HIP1R, CFAP418, TMCO2, RGS8, RFC5, KRTAP10-12, MGAM2, KASH5, AGMO, RRAD, CDH6, OR5A2, EXO5, NEUROG3, CACNA1A, FBF1, BMPR1A, KRTAP5-1,
PLAC8L1, UNC13B, ZNF845, APOBR, GARIN2, MTPAP, ADIPOR2, ATF3, ELAVL2, GAD1, GOT1L1, ITGB5, TMEM185B, SCX, POMT1, JPH2, GBP2, UGT3A1, DNAH7, TRIM31, KRTAP3-3, RNASE11, TACC1, MED25, MFSD11,
NR0B1, OR6J1, ADO, STRADB, DDI2, FGF12, HSPB2, AKR7A3, WNT5A, SPATA31D4, SPATA31D3, PLAC1, REG1B, TBC1D19, DDB2, MYRIP, CYSLTR2, OR1L8, LPO, CFAP161, OR8B12, ZNF837, TAS2R3, TRAPPC12, GPX6,
PCDHGB5, CASP12, CXCL10, THG1L, TGM5, MCF2, RWDD2B, ISOC1, SYT4, FDPS, SMTN, MPP3, RBBP6, SPACA3, TEKT3, EFCAB9, DBF4B, STIM1, RHOXF2, MSANTD3-TMEFF1, PF4, HABP2, CLUL1, MRAP, ING3,
CLNK, KCNH8, GARIN6, PCDHGB2, SPINK7, SUN2, DNAL4, ABCA8, LOXL1, CALHM6, TSPAN32, GLMN, CCDC116, CEP85L, ALOXE3, UTP15, FBXO40, SIRT5, MS4A7, ATP10B, HTR2A, ECI1, TSPAN1, XCL1, GPR157,
EFCC1, OR51G1, FGF1, FUBP1, DNAJB4, GIPC2, CCDC30, CORT, CCDC77, KDM5A, RFX7, IL31, MMS22L, MAP4K5, ZNF475, UBN2, CXCL17, AP2M1, NAGK, CLCA4, SLC17A6, JPT1, FAM110A, SARAF, OR2L5,
REG4, SGTA, TXNDC12, DRC11, MMP27, RPL17-C18orf32, CD163L1, GPR65, RNASE3, RRAS2, NCF1, ZC2HC1B, TENM3, GPC2, STAG3, CLCN1, CST11, CATSPER2, BLTP1, UNC45B, PCDHB16, CCNB1IP1, HSD3B2, SLC15A5, NUDC,
TM4SF18, CA3, CCDC25, RNPC3, ATP8A2, STOML2, ZNG1F, CACNA1D, CNBD1, AHCY, SLC39A1, CCDC146, CCNYL1, ESCO2, CCL3, SP8, GCHFR, ECSCR, TC2N, LRRC66, SNRNP27, FKBP14, AGTRAP, HIKESHI, RIOK3,
PAX7, TRAT1, ZNF609, HOPX, CHIC2, SPATA17, MRAP2, TEKT1, TOMM22, ENO2, ENPP7, WNT8A, RLIG1, SLC52A1, LRTM3, ACTRT1, FAM170A, SLC26A9, H2BN1, PTRH2, CENPK, MOSPD3, SERPINB11, OR1D5, KRTAP2-2,
CCL4L2, RCOR3, SH3BGRL, OR4P4, KCNMB3, ZNF597, OR7D2, SCGB1A1, IQCK, UXT, TXLNB, CYP2C9, NEGR1, ZNF417, SLC13A2, ERC2, GSTA4, NEIL3, LRRC8D, ARL6IP5, PDE6A, TMEM178A, OR4C5, C1QTNF1, H2AC11,
FGFR1OP2, INTS13, NKTR, DRC8, HNRNPA1L3, ABCD4, TMEM170A, GRPR, RASSF3, AICDA, SPDYE11, SPDYE17, SPDYE12, NUCB1, DEFB109B, CNFN, ODAM, TNK1, VMP1, OGN, LRRC53, OR13F1, MED28, AGAP5, KRT16,
BTLA, ITIH1, ZAR1L, COL21A1, PPP1R36, SMIM18, TLCD4, OR5W2, ITIH5, LRRC31, OR11L1, ZCCHC18, CATIP, FCRL3, OR4C6, POLR3H, WDR89, ST8SIA1, CC2D2B, GYPE, CMTR1, OR2J1, MYLK3, PDE4D, TEX26,
SLAMF7, DEFB108B, MS4A15, WDR35, ZNF589, MUC15, NME9, OR51I1, GPRASP2, PCDH10, PPP1R12B, SEMA3E, RFC3, OR4N4, RNASE12, TMEM214, OR52N5, CBLN2, ZMYND11, DDX5, MASP1, AK2, SNAPC1, DAB2, SLC25A38,
HERC2, HACD3, OR5J2, HMSD, NDUFA5, PNLIPRP3, GPATCH8, LRRIQ3, SERPINB13, TPCN1, DRC10, PCYT1B, ZNF444, MPP2, LCA5, LY6G6F, PILRA, OR5D13, ECRG4, CUTC, OXR1, PM20D2, CALB2, JCHAIN, OR4D11,
AACS, ZNF528, HDHD5, TIMM9, KIAA0586, NUTM2G, DPM3, KIF14, REP15, CASP9, CMC4, VSTM2B, DMAP1, POC1B-GALNT4, LRP12, HSFX4, NOP14, EIF2S1, ATP6V1D, SLC31A2, ANKRD2, METTL21C, ARID3C, CD300LF, PCDHGA4,
IQCF3, TRPM8, SLC39A7, BCL6, RPS4Y2, CNGA2, RUMY4, FABP12, NMI, HTR3E, OR6K6, MAGEB6B, ZNF507, CASP14, ICE1, ERBIN, SHOX2, H2BC3, OR2T5, DIO2, CYTL1, TACC2, PABIR2, MAPRE2, NEBL,
WTAP, CPAMD8, CFI, SETD7, IKZF3, OR13C2, DSPP, GRXCR1, ZBTB37, OR10C1, OR13C5, LRIT1, SCML1, NUP88, COG7, SLC25A48, TUBG2, LANCL1, LEKR1, GCNT7, HNRNPC, ATP6V0D2, NOX4, THRA, TNFRSF11A,
CLEC10A, BLVRA, CRBN, TEX50, LRRTM4, ALG10B, LRRC8C-DT, FAM90A17, FAM90A16, FAM90A9, FAM90A8, FAM90A18, ADAMDEC1, BAG3, KLHL25, AKR1C1, GPC6, TMLHE, TRAPPC13, SHLD3, OPN5, AKAP8, PEAK1, FAM90A15, FAM90A20,
FAM90A5, FAM90A13, FAM90A14, FAM90A3, OR2D2, TPM3, DMRT2, SLC1A4, PITRM1, BAZ2B, LMAN2, ACKR4, NTF3, PFKM, SLC18A3, PCDHA9, OR51S1, ATP13A1, GADL1, FBXO21, TMEM225, SWSAP1, PHOX2B, ARFIP1, GKN2,
ZNF101, TDRD15, FASTKD1, PNLIPRP2, POC5, PIGT, STK4, ELOC, MTARC1, ZNF382, GNAO1, CRB1, PRKAB2, SLC3A2, OR8J2, POTEB3, TRPC5, RTL4, SSR3, POSTN, COBLL1, TARS1, MED13, KLF7, PRPH2,
PGAM4, OR10H2, CUX2, RNF32, BFAR, PARN, ANGPT2, EDN1, RETNLB, PODXL, CCM2, PKHD1L1, CPLX4, GLYAT, DUS4L, DUS4L-BCAP29, EMG1, ENAM, RAET1L, GLRA1, RYBP, KANSL3, FER1L5, ZNF678, DTX4,
GCLC, DIRAS2, CAPNS1, ZNF366, PSCA, LTBP1, ACCSL, PSMB9, OR5B2, RNASE6, VCF1, COL4A2, OR51B2, PLGLB2, SPANXN5, ADRA1A, TTC14, MINDY1, PRUNE1, TMEM256, RHOJ, IGSF9, USP7, PTPRR, OR2A25,
FABP6, TRIM38, PKN2, SDC4, AKR1A1, ZNF45, IQCJ-SCHIP1, CCDC107, ARSK, SKIC3, PLG, RCSD1, LIMS2, EDEM2, USP11, KLHL20, GALNT6, CACNA1F, ZC2HC1C, IL36G, OR10G3, PCDHB3, PJA1, CTU1, OR11H1,
OR11H12, CEBPZ, NDUFAF7, MRPL15, MTMR3, ANKRD42, DNAJC5B, OR1E1, PTX3, GABRP, SPAG8, OR5H15, EIF3D, NIPSNAP3B, TSPAN18, CD160, MTDH, NLRP9, HLTF, CRY2, PPP2R3A, GPR32, ACADS, FAM13C, PIAS2,
CPA6, FGD2, UST, BEST3, RPGRIP1, IRAG1, NFYC, NLGN4X, ASCL1, LRP10, MMAB, PLPPR5, PSMD9, KRTDAP, GPA33, SERPINB2, CCL23, VAX1, FAM217A, ALG2, SEC61B, CCDC141, MARCO, PKD2L2, OTOF,
CAPZA1, STRC, ASXL1, TRIM23, ADAM22, ZNF518A, MYL12B, TMF1, ISL1, IL13RA2, SPANXA1, SPANXD, ABCA1, GGT1, SMIM17, OR51F1, CSPP1, DPP8, AAK1, TRAF4, JPT2, ASB5, OR51V1, AGA, CNOT10,
PHLDB1, ALDOC, NUP107, CARD14, OR2A4, RAG2, LRRK2, OR4N5, TRPC6, TPBG, RBM48, LRIG3, NCAPG, RNF187, NPIPB6, VEGFD, IL12RB1, S100Z, WFDC10A, ARF6, GSDMC, CDK5R1, NACA2, SMCO3, MS4A14,
DNAJA4, FBXO33, RIPOR1, EPRS1, DYDC2, IMPG1, HDAC2, MBLAC1, COL22A1, CFAP300, STAMBPL1, CHGA, ADGRL1, TLR9, ZC3HAV1, ZNF229, AGAP2, ATG9B, SAMD15, GTF2B, CES5A, PHF21A, ALG1L2, TCIM, RASGRP3,
CD86, EOLA1, SH2D3C, ZNF106, TBCA, CSTL1, HTR3B, RTP4, SLC35F5, RPL39L, IFNA10, OR2F1, PLAT, TRIM37, MAN2A2, GP9, PPIAL4E, CTSS, CCDC69, EGR2, RFPL4B, SMIM10L2B, IL17RD, PRAMEF1, FYCO1,
GSR, TNNC1, ENPP3, MUC7, CRKL, OR4A15, SMIM30, SEC14L2, FRZB, E2F4, H2AP, MTFR1, SOX2, SPDL1, UVSSA, PROS1, ARL13B, OR2S2, ITGA9, NAT10, FPR3, GDF3, GNRH1, ODF1, GPR62,
KCNJ15, LRRC30, CNTNAP4, HAO1, PIK3R3, GLCE, POLR1E, EEF1AKMT1, NEIL2, FANCG, SF3B3, ZNF334, DGAT2L6, ANKRA2, CCDC42, PEG10, ZNF689, TEKTL1, LHX8, OR1Q1, TUBG1, RAB43, ZSWIM2, STAP2, SPATA31G1,
CTCF, MAP9, EPHA1, ZNF679, NOBOX, KCNF1, PPIAL4C, ATP6V1H, GOSR2, CCDC18, ZNF816-ZNF321P, ZNF816, SLC22A11, MAP3K19, FBXO25, MTIF3, ZFAND1, PCDHA8, NUTF2, AGR3, ZNF484, SUCNR1, SPAG11A, G6PC1, GIMD1,
KIAA2012, CCZ1B, MARK1, MC3R, COL4A6, COL4A5, TNPO2, SFRP4, KCNN4, MTRFR, LCE3C, PDCD1LG2, SIX1, SGK1, DCTN4, LTN1, IFNA4, IFNA17, OR52P1, SPATA31F1, FIRRM, GNAI1, CTAG2, CDK1, OR4D1,
PRCC, SSX5, CCNY, SCN3A, BCL9, INHA, ZC3H14, SLC61A1, CCPG1, PIERCE2, CP, AKR1C4, CCR3, CCDC187, FOLH1, GIMAP6, ANAPC16, ZNF579, PYY, NAGS, ATP2A2, SLC16A1, USP26, FBXO39, OR11G2,
TMPRSS3, RPS9, TPR, ODR4, ANKRD66, ARRDC2, ANKRD36, IL17C, PPDPFL, B4GALT5, CNOT1, LRRC74B, BDH1, RBBP9, HAPLN4, CEACAM16, PGGT1B, NARS2, MAGEB17, GPRIN3, TUBA3E, SCYGR10, LILRA4, RAB11A, HMGCL,
CHAC2, ITM2C, TMEM89, PRELP, NXPH4, ETV3L, GRK1, PDE4DIP, CELA2A, SPAG16, BNIP5, MDFIC2, OR5H14, CLDN34, PRH2, PJA2, PARVB, TOX4, PLCG2, ZKSCAN2, TMEM205, OAZ3, HTR3A, UQCRH, NDUFAB1,
PIGR, SLC1A6, MYADML2, SNX9, HSPBAP1, OR5D16, SCN1B, AQP12B, IL18RAP, FAAH2, PPIAL4A, BORCS6, OR10J1, MBTPS2, FRA10AC1, MIPEP, MICU3, ATPAF1, CADM4, PRPSAP2, TRIML1, TUBE1, OR10J5, MYL6, FSIP2,
CREBL2, SLC43A1, SMPDL3B, ZNRD2, NCOA2, NXPE4, PLEKHA8, POLR3D, DET1, CENPN, XTBD1, CLEC3B, CCL15, TM4SF1, ASMTL, CLDN3, VPS51, CATSPERH, SLC17A4, CYB5R5, OSBP2, ZNF718, PAPLN, TSG101, PDCD2,
PEDS1, STPG4, NGFR, MAGEB3, CPAP, OTOGL, SENP5, ZKSCAN8, RNF148, LAIR1, HOMEZ, MDH1, SLC39A8, GSDMB, ASIC5, GLP2R, CYCS, GSG1L2, VRTN, NXNL1, SEC22C, OR51Q1, ANXA3, TMEM26, NLK,
STC1, POF1B, ISG20, ARHGAP18, BANP, FLII, PIGK, SERPINE3, CEP295NL, NAA35, OR8D2, CPM, FFAR1, RAB37, IL17D, OR2L13, BZW1, MMADHC, AMN1, IFNA21, TMEM120B, LPAR5, ZNF69, TFAP2D, CPNE6,
IQGAP2, TSC1, ZNF396, MKRN2, SERINC5, GBP6, BRCA2, OR2C3, FAM156A, ANTXR1, RNF128, OR52K1, CACNA1C, LIMCH1, GPATCH2, TPM1, LCTL, KCNH7, GBA1, ZNF143, IL22, NBPF19, PMEPA1, DES, XAGE5,
DNAJC5G, DCAKD, TPTEP2-CSNK1E, CYTH4, PGCKA1, MMD2, CORO7-PAM16, NXF2B, ZBBX, EFCAB8, DEFB136, EHF, SLC9B2, DPY19L3, ALOX12B, PRUNE2, TMEM209, NISCH, SDCBP, VPREB1, CAPZA2, LOC107985101, OR5B3, IRGM, IQCF2,
MED12L, OR4N4C, OR13C3, MOGAT2, BFSP1, SELPLG, DSTN, SMC6, NMT1, MSANTD3, TRIM71, RNF11, ADAMTS19, PRRX1, RAB28, YTHDC2, EYA3, CTXN3, WDR49, DDX10, PMM1, GOSR1, SCGB1D4, SCN8A, CASS4,
OR2T33, ZNF782, GSTP1, MCC, ADIG, NUDT1, SPINK5, MRM2, ZC3H13, EPHX2, RBMXL2, UQCRC1, KIR2DL3, TENT5D, LRRC19, KIR3DL2, RPE, EPB41L3, TRAF1, RANBP10, FAM20B, RRP7A, HAVCR2, ITK, OR2T10,
FOXP3, MNAT1, OR4Q2, TATDN1, CHGB, IRAK4, SLC2A14, PELI2, GPHN, DCXR, KRTAP5-7, ARHGAP29, AFF1, ZNF552, HACD4, GRXCR2, ITM2B, OR56B1, LGALS13, BTBD16, SF3B1, ZNF564, CSTPP1, RNASE7, TAS2R40,
ELSPBP1, CYYR1, RAI14, ZCRB1, POLD1, CBY3, UGT2B7, DOK1, ZNF618, KPNA3, ATP6AP2, WDHD1, CFAP251, FUT3, FST, TOP1MT, FOXG1, C2CD4D, METTL23, SRPK3, HNRNPUL1, ACOT13, TDP2, GALNT15, ARTN,
SNX25, DEFA4, PPP2CB, KRTAP20-3, WBP1L, SNRNP25, LIPH, IGSF21, PSMB7, ZRSR2, ZNF621, ZMAT3, FCRL5, LRRC63, PYROXD1, DEGS1, ABCB11, MRPL13, TRAF3IP2, PDGFD, UNK, ZNF700, SRSF11, LRRC40, H2AC12,
TASL, TET2, GRAP2, NUDT19, OTX2, TAF13, RILPL2, CRACR2B, BRD8, KIF20A, EHBP1, HOXB7, CDC14C, RUFY4, MUS81, ANKRD30B, PTH2, FAM90A26, MIDEAS, PRR30, PCDHB13, ERVH48-1, PTGS1, PDZK1, NPY5R,
CAPRIN2, CHRDL2, MUC1, PCDHGA9, SPINK6, MARK2, LMAN1, B3GNT5, SLC9A9, KLHDC8B, ST8SIA4, LMCD1, FAM216A, SPATA31A1, SPATA31A7, SPATA31A5, SPATA31A6, CD48, MMACHC, PSMA5, RXFP4, PIK3C2A, CCDC73, EEF1AKMT4-ECE2, VTI1A,
RHEX, NFAT5, DOHH, CKAP4, OR2B8, KCNK18, IMMT, OR6T1, KIF2C, ARL5C, WNK3, CHST4, SERINC4, KBTBD11, MSX1, CTNNA3, OR2M2, HROB, FPR1, DEFB115, PDK2, LENEP, TPM4, SORBS2, SCNN1B,
PSMB1, COX7A2, LGR6, SH3BGRL2, OR2F2, CLEC1A, HMGXB4, ANKRD55, SPRR5, PAM16, MNS1, TRIM15, CLCA1, DEFB103B, FOXI1, OR1D2, ARMCX1, FCAR, SLC6A11, ZIM3, TNRC18, AREG, CD5L, RNF4, TAAR9,
TAS2R13, ATAD2B, SMU1, RBMX2, MEIS2, INTS7, DTL, PRRG4, GRAMD2B, PRPF38A, PIBF1, ZNF365, PPBP, MTNR1B, MEIOB, ICAM2, HEPACAM2, DPT, ANKRD7, H2AL3, SCGB1C2, LSM8, FBXW10, SLAMF9, GHDC,
MMP24OS, MPG, PROSER3, RAB7B, ZNF419, OR4D9, AKAP9, PXMP2, TMEM115, UNC13C, DLX6, SEMG1, IQGAP1, OR14C36, CSTF3, ARMCX5-GPRASP2, MYL5, FETUB, TOGARAM1, MALRD1, CYP4F2, GTSF1L, LGALS8, OR2B2, DUSP22,
FMN1, SPINT4, AGXT, KLF6, CLPX, SLC22A9, DYNLT3, CRELD2, MLLT11, SFI1, IFIT3, CROCC2, KAT8, KRTAP24-1, LACC1, DNAJC16, RMDN2, CCL16, FKTN, SLC39A2, CNDP2, AMBP, RHOB, LY6G6C, KRTAP21-1,
TINCR, SRPRB, KCNRG, ARR3, MMP13, AURKAIP1, PCDHGB6, POLR2J3, KLHDC1, MC2R, SMIM23, DYRK1B, ZNF883, RAB18, HEATR5A, ACP4, ISLR, GRK4, CACNB2, HGD, ZPR1, MYBL2, TNIP1, XRCC4, OR5AS1,
NKIRAS2, NCDN, ZNF398, RAD54B, IQUB, TMEM207, EMX2, LAYN, PXDNL, SALL4, EEF1A1, FPGT, CENPS-CORT, TTR, ZNF705A, PFN4, THAP6, CRABP2, DNAL1, SMIM9, LUZP4, RPS26, HEATR6, SWI5, VPS39,
NINJ2, CENPU, ATF5, KRTAP3-2, MLF2, PGF, MIMS1, RNMT, RBBP8, MSS51, IFI27L2, CAPN11, NLRP2B, TIMD4, KCNS1, TREM2, GOLGA7, ZNF556, DEFB104B, ODAPH, MNDA, OR6A2, VPS25, ROBO2, FGFBP2,
COPS5, SPATA31C2, RBM12B, CTSK, HNRNPH2, EDNRB, L1TD1, ABHD17B, ERVW-1, SPATA31E1, MCCD1, ABCC6, KLF11, EVPLL, HHLA1, RASSF8, RORA, CRCP, PGAP6, PLSCR4, BPIFA1, RNF138, MALSU1, CEP164, PSME1,
SHOX, AMER2, PRSS37, FRAT1, TNFAIP6, CLPTM1, VWA3A, ST20-MTHFS, AMBRA1, RDH16, PSTPIP1, ZNF529, OR5K4, SMAD4, FRRS1, BCS1L, SLC6A1, FAM221A, TMEM165, BLK, PTS, CYP2C8, TIPE2, TNFAIP8L2-SCNM1, VDAC2,
STXBP5L, MOCOS, GATM, AFG2B, LILRB1, ZNF395, NRK, POLH, DBNL, ANAPC1, MRGPRX2, ZNF274, MPPED2, MYDGF, FCGR2A, TIGD4, TXNIP, KRTAP21-3, ATP5F1C, DDOST, NFATC4, ARMS2, HMG20A, FUCA2, SGF29,
ZSCAN9, HPGDS, SLC24A5, MAP1LC3A, ABCA12, DHDDS, OR51A2, BAAT, RTF2, SPATA31D1, LEPROTL1, CUBN, MCM7, ADAMTS5, SNAPC2, RPSA, NAV3, ACRBP, ZNF804B, TINAGL1, MYO1D, POMZP3, IL36RN, NAPSA, EGF,
SSX3, GCNT3, IFNL1, USP9Y, ACD, GRIA4, CCDC66, UBQLNL, KLRC2, RAP1A, CARD8, LCN8, OR2T2, SOX9, CSE1L, BLOC1S4, PCDHGB3, APOL2, ZNF791, OR6K3, CDH18, SSBP1, KDM4E, RIPOR2, CALHM5,
B3GALNT2, PKP1, LILRA6, NR1I2, S100A12, ZBTB4, PAQR8, RIOK2, RGS20, GOLGA8K, NDNF, LGALS7B, UBXN2A, MRPL49, FAU, CLDN10, MRPL50, EVX1, ACYP1, HTR2B, KRTAP5-11, OR5T3, IFIT1B, PEX5, KIF2A,
NOTUM, CCR9, TCEANC, SOCS5, OR52N1, FCGR3B, ZFTA, CYP4A22, PACSIN1, TAAR5, NDP, OR9A4, OR4D2, PCDHGA3, SIRT7, DERL3, ETS1, ANGPTL3, ST13, TGDS, RBFOX1, ADGRF1, THSD1, PTPRF, KRT71,
YARS2, BEST1, KCNN1, MYH3, OR2H1, OR11A1, SERPINA3, MYOF, SEPTIN7, SHMT1, SLC35F4, SNX11, F9, NKAIN4, ARFGAP1, TRIM39-RPP21, ORM2, SLCO1B1, FOLR3, PBRM1, ATP6V1B1, RSRC2, SEMA3F, FOLR2, CLCNKB,
PGLYRP3, SSB, ARMH2, ZNF254, SASS6, KRT25, MSN, HMGCS2, ZNF302, SCGB2B2, IST1, MIS18A, SYNPO2, ALDH6A1, GJC3, LTB, FAM117B, PRLHR, TMEM14B, CCN6, ZNF862, CAPZB, SACK1A, MARS2, CFC1,
ZMIZ2, LRRC55, SLC25A4, HECTD2, CCNC, KIAA1328, OR5AP2, VPREB3, ANXA2R, ZDHHC2, SPINK2, FGF16, ASDURF, LRTM1, EIF2AK1, PRR20E, WDR74, TNR, UBE2T, RRP12, SERPINB10, RHOBTB2, RAB9B, TLCD5, SV2A,
FGL2, NAXE, MEAK7, SLC5A7, ABI2, TPX2, ZNF22, FMO5, SPRY4, MED4, ADAT1, REEP3, DEFB124, MYO16, PDE8B, HBG1, GIMAP2, FABP3, CHD1L, TRNT1, IL5RA, SAMM50, CST9, SERPINF1, POU5F1B,
HMHB1, SLC38A3, USP20, GIMAP1, GIMAP1-GIMAP5, HTR1E, MED27, TRIM68, ADAM28, NIPAL1, CEMIP2, INSL5, IFNB1, OR5H1, CHI3L2, CD226, ADORA1, RAD18, BEST4, LEMD3, OR9A2, ACP7, CAMSAP2, MRGPRG, SIKE1,
DNAJC24, DCDC1, LITAF, A2M, MPHOSPH9, CD276, SPAG11B, JAKMIP2, HELLS, ZNF217, CYP39A1, TMEM51, HLA-A, ZNF561, BEX4, CRYZL1, EYA4, CALM1, PCDHGA12, DCTN5, PALB2, PIK3CA, MAGEB5, SEZ6L2, NAALADL1,
SLITRK3, TRMT44, SDE2, BEND2, KCNK4, FLT3, MINAR2, RNASEH1, ARMH3, LDHA, NDUFAF1, CD19, ASAH2, HAP1, NOL11, MSX2, CDH19, OR2A5, UBXN2B, DNAJC4, MAPKAPK3, MAFF, GCM1, LIMD2, DCAF7,
ZIM2, PEG3, ITLN2, DLGAP5, FAM3B, TMEM259, SLC39A9, ITFG1, SP100, KCNMB1, EID3, GPR31, GEN1, SLC30A10, NPIPA5, GALC, TBX4, OCSTAMP, CD1C, LMBR1, PLBD1, NEU2, TIMP4, NDUFB3, PNCK,
SLTM, SPARC, OR2A1, IFNL2, PTCHD4, MEN1, SGPP1, RAB44, RBM33-DT, OSCP1, PLIN2, SNAP23, OR51B4, HUS1B, ZNF544, MIER3, RNASE9, RPL26L1, PLEKHA3, GPX3, FAR2, PPP1R10, KCNQ4, NFIB, FOXB2,
CRPPA, GTF2H3, EIF2B1, LGALS3, MGAT4A, GSTK1, GMNC, TLE4, RSF1, AAMDC, PIGV, SMG6, ZNF830, UTP20, MYO6, TEX47, PPARD, CFHR2, SRI, NLRP10, ANKRD44, GNPDA2, CYP4Z1, ZAN, SLC10A1,
ABCG1, INHBE, ARHGDIB, TPPP2, FRYL, PSG8, GYG1, MBOAT4, N4BP2, PLS1, SEMA3C, PPP1CC, LDHAL6B, FMN2, DCP2, BCL2A1, CD27, ASGR2, PRKCG, PSMB8, STMN4, KPNA7, CELF2, TFCP2L1, OR5P3,
DHX40, DENND6A, SCAF1, HSP90AB1, SLF2, YWHAZ, CD59, TTLL6, LMOD2, VRK1, GSTA1, CLRN3, UQCR10, ZMAT5, MED23, SGCG, HFM1, BRIX1, PTPMT1, PLCB1, CLDN14, MLXIP, OR51G2, RBL1, H1-10,
AASDHPPT, CXCL9, LRMDA, FAM89B, EDC3, HELQ, MRPS18C, SIL1, FZD1, TTC21B, PCDHGC5, SORBS3, SMIM32, ZDHHC23, SLITRK5, SHROOM3, ZNF525, HEPN1, BLTP2, NDRG1, CYLC2, ACTR2, TMEM74, SHROOM4, CLIC2,
CFAP221, ECSIT, LCE3A, F11R, OR7G2, RNF115, HLA-F, KCNJ1, ATP5PB, SLC38A9, ARSI, GGCT, XKRX, VN1R1, GNB2, SBK3, GFRAL, FABP9, SUMF1, WASF3, TDP1, OR5B12, CAPN10, HPCA, CDR2,
CST7, SLC31A1, OR8K1, LPGAT1, ELP5, SPACA5B, LNCOG, SPDYE14, PKIB, MAD2L1, PAPOLG, ZMYM6, GAPT, ITGA7, BLOC1S1, RFTN2, ZNF451, CDC42BPA, SMTNL2, DEFA6, RPS15A, TMEM60, MRPS11, MRPL46, ZNF599
